Organism: Rattus norvegicus
Source: Rat Genome Database disease ontology annotations
Evidence codes: ISO sequence orthology

Genes annotated directly (2):
- Slc34a1 (solute carrier family 34 member 1): ISO from OMIM; ISO from ClinVar PMID:12324554
- Slc5a2 (solute carrier family 5 member 2): ISO from ClinVar PMID:25741868

Disease: hypophosphatemic nephrolithiasis/osteoporosis 1
A hypophosphatemic nephrolithiasis/osteoporosis that has material basis in heterozygous mutation in the SLC34A1 gene on chromosome 5q35.
Identifier: DOID:0080077
Synonyms: NPHLOP1
Parent terms: is a autosomal dominant disease; is a hypophosphatemic nephrolithiasis/osteoporosis
